positive regulation of cardioblast proliferation
Homo sapiens, Gene Ontology annotations

Any process that activates or increases the frequency, rate or extent of cardioblast proliferation.

Identifier: GO:1905062
Synonyms: up regulation of cardioblast proliferation; up-regulation of cardioblast proliferation; upregulation of cardioblast proliferation
Parent terms: is a regulation of cardioblast proliferation; is a positive regulation of cell proliferation involved in heart morphogenesis
Regulates: positively regulates cardioblast proliferation
Aspect: biological process
Evidence codes: IDA direct assay

Genes annotated directly (1):
- PIM1 (Pim-1 proto-oncogene, serine/threonine kinase): involved in, IDA PMID:21474815
